Organism: Homo sapiens
Source: Harmonizome dataset DGIdb Drug Targets 2026
Set type: drug
Association: protein-drug associations by data aggregation and curation
Measurement: association by data aggregation

Genes (11):
ADRA2B, ADRA2A, ADRA2C, HIF1A, ALOX15, RECQL, APEX1, POLK, KDM4E, HSD17B10, EHMT2

Gene set: LEVONORDEFRIN
Link: https://dgidb.org/results?searchType=drug&searchTerms=LEVONORDEFRIN
